Organism: Homo sapiens
Source: Harmonizome dataset NURSA Protein Complexes
Set type: protein complex
Association: protein-protein complex associations by identification of protein in complex recovered using IP-MS
Measurement: protein complex by immuno-precipitation followed by mass spectrometry

Genes (158):
MAGED2, TRIM28, SFPQ, NFKB2, PCBP2, PARP1, UBA52, GAPVD1, CDC42BPB, PUF60, DDX39A, CTNND1, EIF4A3, PTBP1, MYL6, RPL10, PUM1, HNRNPH1, RBM15, INF2, TUBB4B, FASN, HSPB1, TPI1, HSP90AB1,
CAPZB, RPA1, TCP1, MYG1, DIAPH3, RACGAP1, EPRS1, HSPA5, CNOT6L, DDX46, RBBP5, MAD1L1, HSP90AA1, TRIM21, ACTG1, TANC2, BCOR, UPF1, FNBP4, DDX21, RELA, DCD, MAP7, PRPF8, TUBB7P,
PBRM1, RPS16, RBM25, HNRNPU, RIF1, ARHGEF2, POLE, DDB1, CNOT1, KPNB1, CCAR2, HNRNPM, MKI67, RPLP0, DDX5, TRIP13, NPM1, TOP2B, LRRC40, ELAVL1, RPLP2, EIF4G1, CALM1, PFKP, CCT8,
RPL8, MSH6, PCBP3, IRF2BPL, ACTG2, ELOC, NOLC1, CCT6A, NSMCE4A, HSPA8, ROCK2, CCT3, MATR3, TUBA1C, NIBAN2, HNRNPF, TOP2A, VIRMA, CNOT7, EIF2S3, SNRNP200, LMNA, CLASP1, HNRNPK, VIM,
WTAP, GCN1, PSMD2, TTK, CNOT12, CCT2, SF3B1, EEF1A1, ANXA2, HSPA1B, EIF4A1, ABCF2, PATL1, HSPA1L, HSPA2, ZBTB21, DDX17, CLASP2, KHDRBS1, DDX42, CNOT3, PRPF6, TUBB, COPZ1, EEF1A2,
U2AF1, GTF2I, MYH11, CNOT11, NUMA1, CCT7, HSPA6, LARP1, TARDBP, TUBA3E, OCRL, GART, RAVER1, TUBB6, HDAC1, TUBB2A, WRNIP1, MDC1, C4B, MYH9, TFG, HSPD1, FLNA, DDX3Y, DSP,
SQSTM1, CDC5L, IQGAP1, MED14, EEF1G, CKAP5, RUVBL1, SEC16A

Gene set: BL1145 (LMO1)
